# sat

Organism: Homo sapiens
Source: Harmonizome dataset GeneRIF Biological Term Annotations
Set type: biological term
Association: gene-biological term associations from literature-supported statements describing functions of genes
Measurement: association by literature curation

cell line derived from -666 (Catalogue of Somatic Mutations In Cancer)

Genes (15):
- ADIPOQ (adiponectin, C1Q and collagen domain containing)
- ADIPOR1 (adiponectin receptor 1)
- ADIPOR2 (adiponectin receptor 2)
- AGER (advanced glycosylation end-product specific receptor)
- CAV1 (caveolin 1)
- CIDEC (cell death inducing DFFA like effector c)
- DIO2 (iodothyronine deiodinase 2)
- ERO1B (endoplasmic reticulum oxidoreductase 1 beta)
- H6PD (hexose-6-phosphate dehydrogenase/glucose 1-dehydrogenase)
- HSD11B1 (hydroxysteroid 11-beta dehydrogenase 1)
- HSD11B2 (hydroxysteroid 11-beta dehydrogenase 2)
- INS (insulin)
- NR3C1 (nuclear receptor subfamily 3 group C member 1)
- PLIN1 (perilipin 1)
- SLC16A2 (solute carrier family 16 member 2)
